Gene set: SEXUAL DIMORPHISM IN ANTHROPOMETRIC TRAITS
Species: Homo sapiens
Database: Enrichr library GWAS Catalog 2025
Set type: genes mapped to variants associated with a trait
Resource: https://www.ebi.ac.uk/gwas

Genes (13):
- ADAMTS9 (ADAM metallopeptidase with thrombospondin type 1 motif 9)
- COBLL1 (cordon-bleu WH2 repeat protein like 1)
- DACT2 (dishevelled binding antagonist of beta catenin 2)
- GRB14 (growth factor receptor bound protein 14)
- IRS1 (insulin receptor substrate 1)
- LYPLAL1 (lysophospholipase like 1)
- MAP3K1 (mitogen-activated protein kinase kinase kinase 1)
- PABPC4L (poly(A) binding protein cytoplasmic 4 like)
- PPARG (peroxisome proliferator activated receptor gamma)
- SLC30A10 (solute carrier family 30 member 10)
- TACR1 (tachykinin receptor 1)
- VEGFA (vascular endothelial growth factor A)
- ZC3H11B (zinc finger CCCH-type containing 11B)
